# hsa-miR-1539

Organism: Homo sapiens
Source: Harmonizome dataset TargetScan Predicted Conserved microRNA Targets
Set type: microRNA
Association: target gene-microRNA associations predicted using conserved miRNA seed sequences
Measurement: association by computational motif search

microRNA 1539. microRNAs (miRNAs) are short (20-24 nt) non-coding RNAs that are involved in post-transcriptional regulation of gene expression in multicellular organisms by affecting both the stability and translation of mRNAs. miRNAs are transcribed by RNA polymerase II as part of capped and polyadenylated primary transcripts (pri-miRNAs) that can be either protein-coding or non-coding. The primary transcript is cleaved by the Drosha ribonuclease III enzyme to produce an approximately 70-nt stem-loop precursor miRNA (pre-miRNA), which is further cleaved by the cytoplasmic Dicer ribonuclease to generate the mature miRNA and antisense miRNA star (miRNA*) products. The mature miRNA is incorporated into a RNA-induced silencing complex (RISC), which recognizes target mRNAs through imperfect base pairing with the miRNA and most commonly results in translational inhibition or destabilization of the target mRNA. The RefSeq represents the predicted microRNA stem-loop. [provided by RefSeq, Sep 2009] (NCBI Entrez Gene Database, 100302257)

Genes (14):
DESI2, UQCC3, KCNMB4, NNAT, UNC5CL, ETV5, GRIN2D, STC2, KCNA5, AUP1, ZNF385A, BRD2, DDN, CTC1

Link: http://www.targetscan.org/cgi-bin/targetscan/vert_70/targetscan.cgi?mirg=hsa-miR-1539
